GO term: acyl-CoA dehydrogenase activity
Species: Bos taurus
Database: Gene Ontology annotations
Description: Catalysis of the reaction: a 2,3-saturated acyl-CoA + H+ oxidized [electron-transfer flavoprotein] = a (2E)-enoyl-CoA + reduced [electron-transfer flavoprotein].
Identifier: GO:0003995
Synonyms: acyl CoA dehydrogenase activity; acyl coenzyme A dehydrogenase activity; acyl-CoA reductase activity
Parent terms: is a oxidoreductase activity, acting on the CH-CH group of donors, with a flavin as acceptor
Child terms with annotated genes: glutaryl-CoA dehydrogenase activity (1); long-chain fatty acyl-CoA dehydrogenase activity (5); short-chain fatty acyl-CoA dehydrogenase activity (5); very-long-chain fatty acyl-CoA dehydrogenase activity (1); medium-chain fatty acyl-CoA dehydrogenase activity (7)
Aspect: molecular function
Evidence codes: IBA biological aspect of ancestor; IDA direct assay; IEA electronic annotation; ISS sequence or structural similarity

Genes annotated directly (7):
- ACADM (acyl-CoA dehydrogenase medium chain): enables, IEA; ISS
- LOC511425 (acyl-CoA dehydrogenase family, member 10): enables, IBA
- ACADVL (acyl-CoA dehydrogenase very long chain): enables, IEA; ISS
- ACAD10 (acyl-CoA dehydrogenase family member 10): enables, IBA
- ACAD9 (acyl-CoA dehydrogenase family member 9): enables, IEA; IBA
- ACADS (acyl-CoA dehydrogenase short chain): enables, IDA PMID:6712627; IEA
- ACADSB (acyl-CoA dehydrogenase short/branched chain): enables, IEA; IBA

Genes annotated directly: enables, IEA (4):
ACAD8, ACADL, GCDH, IVD

Further genes annotated to more specific terms (1):
ACAD11
